Curated Gene Ontology annotations of one organism
Evidence codes: IDA direct assay; IMP mutant phenotype; ISS sequence or structural similarity

meiotic drive (biological process, GO:0110134)
- SPOK1 (Meiotic driver SPOK1): involved in, IDA PMID:36537809; involved in, IMP PMID:24830502

DNA nuclease activity (molecular function, GO:0004536)
- SPOK1: enables, IMP PMID:36537809

kinase activity (molecular function, GO:0016301)
- SPOK1: enables, IMP PMID:36537809

cytoplasm (cellular component, GO:0005737)
- SPOK1: located in, IDA PMID:24830502; located in, ISS

nucleus (cellular component, GO:0005634)
- SPOK1: located in, IDA PMID:24830502; located in, ISS

Organism: Podospora comata
